# MYD88 NFKB HBL1

Organism: Homo sapiens
Source: SignatureDB (Staudt laboratory)

Genes (95):
ABTB2, ADAD2, ADAM8, APBB2, B3GNT7, BATF, BATF3, BBS5, BTBD19, DEPP1, TMEM266, LINC02693, C6orf58, CCDC28B, CCND2, CCR7, CD22, CD80, EBI3, EIF5AL1, EPHB1, EPSTI1, FCRL4, FEZ1, FRMD4A, GADD45B, GLDC, GRAMD1B, GRPEL1, HCK, ERVV-1, ICAM1, IFI44L, IFIT3, IL10, IL4I1, IL6, KCNN4, LAT2, LOC283663, LRRC32, LYPLA2, MCM7, MREG, MVK, MYO7A, NAMPT, NR1D2, OSM, PA2G4, PDGFRL, PES1, PLK3, PMP22, POU5F1, PSMD11, PTGER4, PTGES3, RAB39A, RAB29, RASGRP1, RASSF4, RGL1, RGS16, RHEBL1, RNF183, RPL7L1, RPS6KB2, SCLY, SGK1, SLC16A9, SLC39A3, SNRPB, SNRPD3, SNX18, SOCS3, SRF, SSTR2, TAGLN2, TCOF1, TGM1, TMEM109, TMPRSS6, TNF, TNFAIP2, TNFAIP3, TNFAIP6, TNFRSF21, TRAF1, TSR2, TTC39C, USP18, USP41P, WDR46, ZNF530
